Organism: Rattus norvegicus
Source: Rat Genome Database, Mammalian Phenotype annotations

Genes whose perturbation gives this phenotype (1):
- Gja8 (gap junction protein, alpha 8): PMID:27871290

Phenotype: increased interleukin-18 secretion
increase in the production or release of a cytokine which enhances the cytotoxic activity of NK cells and cytotoxic T-cells and appears to play a role both as neuroimmunomodulator and in the induction of mucosal immunity
Identifier: MP:0008684
Synonyms: increased IFN-gamma inducing factor secretion; increased IL-18 secretion; increased IL18 secretion; increased interferon-gamma inducing factor secretion
Parent terms: is a abnormal interleukin-18 secretion
